GO term: activation of innate immune response
Species: Macaca mulatta
Database: Gene Ontology annotations
Description: Any process that initiates an innate immune response. Innate immune responses are defense responses mediated by germline encoded components that directly recognize components of potential pathogens. Examples of this process include activation of the hypersensitive response of Arabidopsis thaliana and activation of any NOD or TLR signaling pathway in vertebrate species.
Identifier: GO:0002218
Parent terms: is a activation of immune response; is a positive regulation of innate immune response
Child terms with annotated genes: innate immune response-activating signaling pathway (108)
Aspect: biological process
Evidence codes: IBA biological aspect of ancestor; IEA electronic annotation; ISS sequence or structural similarity

Genes annotated directly (4):
- TRIM5 (tripartite motif containing 5): involved in, IEA; ISS
- PYHIN1 (pyrin and HIN domain family member 1): involved in, IEA; IBA
- STING1 (stimulator of interferon response cGAMP interactor 1): involved in, IEA; IBA
- IFI16 (interferon gamma inducible protein 16): involved in, IEA; IBA

Genes annotated directly: involved in, IBA (4):
LOC718576, LOC718594, IKBKE, NLRP1

Genes annotated directly: involved in, IBA; IEA (5):
- AIM2 (absent in melanoma 2)
- CGAS (cyclic GMP-AMP synthase)
- TBK1 (TANK binding kinase 1)
- ZCCHC3 (zinc finger CCHC-type containing 3)
- PYCARD (PYD and CARD domain containing)

Genes annotated directly: involved in, IEA (20):
MAVS, LOC713490, NLRP10, NONO, SFPQ, HEXIM1, TOMM70, HSP90AA1, SIN3A, ZNFX1, NLRC4, MATR3, MNDA, XRCC5, PRKDC, PQBP1, CASP6, TLR9, PSPC1, XRCC6

Further genes annotated to more specific terms (101):
A0A5F7ZLK6 ALPK1 AP3B1 BCL10 BECN1 CCDC92 CD14 CD274 CD300LF CHUK CLEC4E CLEC6A CLEC7A CLPB CMTM7 CREBBP DDX3X DDX41 DHX58 ECSIT EP300 F6S178 FFAR2 HAVCR2 IKBKB
INAVA IPO5 IRAK1 IRAK2 IRAK4 IRF1 IRF2 IRF3 IRF5 IRF7 KLRC1 KLRC2 KLRD1 LACC1 LBP LOC712405 LRRC19 LY96 MAP3K7 MAPKAPK2 MAPKAPK3 MBL2 MYD88 NFKBIA NLRP3
NLRP6 NMI NOD1 NOD2 NR1H4 NXPE3 OAS1 OAS3 OTULIN PAK1 PAK2 PAK3 PHB1 PHB2 PIK3AP1 PLCG2 PRKCE RAB11FIP2 RELA RIGI RIPK2 RNF135 RNF144A RNF34 RPS6KA3
SCIMP SYK TICAM1 TICAM2 TIFA TIFAB TIRAP TLR1 TLR10 TLR2 TLR3 TLR4 TLR5 TLR6 TLR7 TLR8 TNIP2 TNIP3 TRAF3 TRAF3IP3 TRAF6 TRIL TYROBP UNC93B1 XIAP
YWHAE
